Compound: PHENYLTOLOXAMINE
Species: Homo sapiens
Database: Probes & Drugs

Targets (7):
- DRD5 (dopamine receptor D5): inhibitor; biochemical pActivity 6.38
- DRD4 (dopamine receptor D4): inhibitor; biochemical pActivity 5.56
- DRD1 (dopamine receptor D1): inhibitor; biochemical pActivity 6.46
- LMNA (lamin A/C): biochemical pActivity 7.7
- KDM4E (lysine demethylase 4E): biochemical pActivity 4.4
- HRH1 (histamine receptor H1): inverse agonist
- DRD2 (dopamine receptor D2): inhibitor; biochemical pActivity 5.56
